Cell type: Myocyte, Embryo
Species: Mus musculus
Database: CellMarker 2.0
Cell Ontology: CL:0000187
Papers: The single-cell transcriptional landscape of mammalian organogenesis. Nature 2019 (PMID 30787437)
Tissue: Embryo
Condition: normal

Marker genes (4):
- Acta2 (actin alpha 2, smooth muscle, aorta): experiment (PMID 30787437)
- Myh3 (myosin, heavy polypeptide 3, skeletal muscle, embryonic): experiment (PMID 30787437)
- Neb (nebulin): experiment (PMID 30787437)
- Tpm2 (tropomyosin 2, beta): experiment (PMID 30787437)
